Organism: Drosophila melanogaster
Source: Gene Ontology annotations
Aspect: biological process
Evidence codes: IBA biological aspect of ancestor; IEA electronic annotation; IGI genetic interaction; IMP mutant phenotype; NAS non-traceable author statement

Genes annotated directly (14):
- alphaTub84B (alpha-Tubulin at 84B): involved in, IMP PMID:29122984
- Arl8 (ADP ribosylation factor-like 8): involved in, IMP PMID:30590083
- bchs (blue cheese): involved in, IMP (positively regulates fasciculation of motor neuron axon) PMID:19176804
- Blos1 (Biogenesis of lysosome-related organelles complex 1, subunit 1): involved in, NAS PMID:30590083
- Blos2 (Biogenesis of lysosome-related organelles complex 1, subunit 2): involved in, NAS PMID:30590083; IBA
- BORCS5 (BLOC-1 related complex subunit 5): involved in, NAS PMID:30590083; IEA; IBA
- BORCS6 (BLOC-1 related complex subunit 6): involved in, NAS PMID:30590083; IBA
- BORCS7 (BLOC-1 related complex subunit 7): involved in, NAS PMID:30590083
- CG10681 (uncharacterized protein): involved in, NAS PMID:30590083; IBA
- CG32590 (uncharacterized protein): involved in, NAS PMID:30590083
- Lrrk (Leucine-rich repeat kinase): involved in, IGI with Rab7 PMID:22171073; IMP PMID:22171073
- prd1 (pruning defect 1): involved in, IBA
- Rilpl (Rab interacting lysosomal protein like): involved in, IMP PMID:30115618
- Snapin (SNAP associated protein): involved in, NAS PMID:30590083

Complexes and other annotated entities (1):
- BORC complex: involved in, NAS PMID:30590083

GO term: lysosome localization
Any process in which a lysosome is transported to, and/or maintained in, a specific location.
Identifier: GO:0032418
Synonyms: lysosome localisation
Parent terms: is a vacuolar localization
